microRNA set: histone demethylase activity (GO:0032452)
Species: Homo sapiens
Database: miEAA, GO Annotations indirect mature

microRNAs (504):
hsa-let-7a-3p hsa-let-7a-5p hsa-let-7b-3p hsa-let-7b-5p hsa-let-7c-5p hsa-let-7f-1-3p hsa-let-7i-3p hsa-let-7i-5p hsa-miR-1-3p hsa-miR-101-3p hsa-miR-106a-5p hsa-miR-106b-3p hsa-miR-106b-5p hsa-miR-1178-3p hsa-miR-1185-5p hsa-miR-1203 hsa-miR-1224-5p hsa-miR-1226-3p hsa-miR-1229-3p hsa-miR-1229-5p hsa-miR-124-3p hsa-miR-125a-3p hsa-miR-125b-5p hsa-miR-1260b hsa-miR-1261
hsa-miR-1267 hsa-miR-127-5p hsa-miR-1271-5p hsa-miR-1272 hsa-miR-1273h-5p hsa-miR-1277-5p hsa-miR-1284 hsa-miR-1286 hsa-miR-1294 hsa-miR-1296-3p hsa-miR-1304-3p hsa-miR-1306-5p hsa-miR-1307-3p hsa-miR-130a-3p hsa-miR-130b-3p hsa-miR-130b-5p hsa-miR-132-3p hsa-miR-1343-3p hsa-miR-1343-5p hsa-miR-136-3p hsa-miR-136-5p hsa-miR-137-3p hsa-miR-138-5p hsa-miR-143-5p hsa-miR-146a-5p
hsa-miR-146b-5p hsa-miR-148a-3p hsa-miR-148b-3p hsa-miR-149-3p hsa-miR-152-3p hsa-miR-1539 hsa-miR-155-5p hsa-miR-15a-5p hsa-miR-15b-5p hsa-miR-16-5p hsa-miR-17-5p hsa-miR-181a-5p hsa-miR-181b-5p hsa-miR-181c-5p hsa-miR-181d-5p hsa-miR-182-5p hsa-miR-183-3p hsa-miR-185-3p hsa-miR-185-5p hsa-miR-186-5p hsa-miR-18a-3p hsa-miR-1909-3p hsa-miR-190a-3p hsa-miR-1911-3p hsa-miR-1913
hsa-miR-192-5p hsa-miR-193b-3p hsa-miR-194-5p hsa-miR-195-5p hsa-miR-197-3p hsa-miR-197-5p hsa-miR-199a-3p hsa-miR-199b-3p hsa-miR-19a-3p hsa-miR-19b-3p hsa-miR-204-5p hsa-miR-205-5p hsa-miR-20a-5p hsa-miR-20b-5p hsa-miR-210-5p hsa-miR-212-3p hsa-miR-215-5p hsa-miR-216a-5p hsa-miR-216b-3p hsa-miR-218-5p hsa-miR-221-5p hsa-miR-222-5p hsa-miR-2277-5p hsa-miR-2278 hsa-miR-2355-5p
hsa-miR-23b-3p hsa-miR-24-3p hsa-miR-2467-3p hsa-miR-2681-5p hsa-miR-26a-5p hsa-miR-26b-5p hsa-miR-296-3p hsa-miR-29a-3p hsa-miR-29b-3p hsa-miR-29c-3p hsa-miR-300 hsa-miR-301a-3p hsa-miR-301b-3p hsa-miR-30b-3p hsa-miR-30c-1-3p hsa-miR-30c-2-3p hsa-miR-31-5p hsa-miR-3115 hsa-miR-3122 hsa-miR-3123 hsa-miR-3124-3p hsa-miR-3127-3p hsa-miR-3128 hsa-miR-3129-5p hsa-miR-3132
hsa-miR-3134 hsa-miR-3135b hsa-miR-3150a-3p hsa-miR-3150b-3p hsa-miR-3151-5p hsa-miR-3153 hsa-miR-3154 hsa-miR-3171 hsa-miR-3175 hsa-miR-3178 hsa-miR-3179 hsa-miR-3185 hsa-miR-3199 hsa-miR-3202 hsa-miR-320a-3p hsa-miR-324-3p hsa-miR-326 hsa-miR-328-5p hsa-miR-329-3p hsa-miR-330-5p hsa-miR-331-3p hsa-miR-331-5p hsa-miR-335-5p hsa-miR-340-5p hsa-miR-342-5p
hsa-miR-34a-5p hsa-miR-34c-5p hsa-miR-3605-3p hsa-miR-3605-5p hsa-miR-362-3p hsa-miR-3620-3p hsa-miR-3648 hsa-miR-3652 hsa-miR-3654 hsa-miR-3660 hsa-miR-3663-3p hsa-miR-3666 hsa-miR-367-5p hsa-miR-3678-3p hsa-miR-3679-3p hsa-miR-3679-5p hsa-miR-3681-5p hsa-miR-3689a-3p hsa-miR-3689b-3p hsa-miR-3689c hsa-miR-3692-3p hsa-miR-373-3p hsa-miR-376a-5p hsa-miR-376b-5p hsa-miR-376c-5p
hsa-miR-377-5p hsa-miR-378a-3p hsa-miR-381-3p hsa-miR-381-5p hsa-miR-383-3p hsa-miR-3913-5p hsa-miR-3915 hsa-miR-3925-3p hsa-miR-3925-5p hsa-miR-3934-5p hsa-miR-3939 hsa-miR-3940-3p hsa-miR-3941 hsa-miR-409-3p hsa-miR-421 hsa-miR-423-3p hsa-miR-423-5p hsa-miR-424-5p hsa-miR-425-3p hsa-miR-4263 hsa-miR-4271 hsa-miR-4276 hsa-miR-4283 hsa-miR-4284 hsa-miR-4290
hsa-miR-4292 hsa-miR-4295 hsa-miR-4306 hsa-miR-4308 hsa-miR-432-5p hsa-miR-4430 hsa-miR-4433a-3p hsa-miR-4434 hsa-miR-4447 hsa-miR-4452 hsa-miR-4464 hsa-miR-4466 hsa-miR-4472 hsa-miR-4477b hsa-miR-448 hsa-miR-4481 hsa-miR-4485-5p hsa-miR-4489 hsa-miR-4492 hsa-miR-4496 hsa-miR-4498 hsa-miR-449a hsa-miR-449b-5p hsa-miR-4501 hsa-miR-4505
hsa-miR-450a-1-3p hsa-miR-4515 hsa-miR-4516 hsa-miR-4524a-3p hsa-miR-4526 hsa-miR-4534 hsa-miR-454-3p hsa-miR-4634 hsa-miR-4638-5p hsa-miR-4644 hsa-miR-4651 hsa-miR-4652-5p hsa-miR-4655-5p hsa-miR-4662a-5p hsa-miR-4664-5p hsa-miR-4666a-3p hsa-miR-4667-5p hsa-miR-4680-5p hsa-miR-4681 hsa-miR-4683 hsa-miR-4687-5p hsa-miR-4689 hsa-miR-4693-3p hsa-miR-4695-3p hsa-miR-4700-3p
hsa-miR-4700-5p hsa-miR-4704-3p hsa-miR-4706 hsa-miR-4709-5p hsa-miR-4711-3p hsa-miR-4713-5p hsa-miR-4722-5p hsa-miR-4725-3p hsa-miR-4728-5p hsa-miR-4731-5p hsa-miR-4737 hsa-miR-4745-5p hsa-miR-4746-5p hsa-miR-4747-5p hsa-miR-4748 hsa-miR-4749-3p hsa-miR-4749-5p hsa-miR-4753-3p hsa-miR-4760-3p hsa-miR-4767 hsa-miR-4772-3p hsa-miR-4778-3p hsa-miR-4784 hsa-miR-4789-5p hsa-miR-4796-3p
hsa-miR-4796-5p hsa-miR-4797-5p hsa-miR-4802-5p hsa-miR-484 hsa-miR-486-3p hsa-miR-491-5p hsa-miR-495-3p hsa-miR-497-5p hsa-miR-5001-5p hsa-miR-5007-3p hsa-miR-500a-5p hsa-miR-5011-5p hsa-miR-503-5p hsa-miR-505-3p hsa-miR-505-5p hsa-miR-513b-3p hsa-miR-514a-5p hsa-miR-515-5p hsa-miR-517-5p hsa-miR-5187-5p hsa-miR-518d-5p hsa-miR-518e-5p hsa-miR-518f-5p hsa-miR-5190 hsa-miR-5192
hsa-miR-5196-5p hsa-miR-5197-5p hsa-miR-519a-3p hsa-miR-519a-5p hsa-miR-519b-3p hsa-miR-519b-5p hsa-miR-519c-3p hsa-miR-519c-5p hsa-miR-519d-3p hsa-miR-519e-5p hsa-miR-520c-5p hsa-miR-520g-3p hsa-miR-520g-5p hsa-miR-520h hsa-miR-522-5p hsa-miR-523-5p hsa-miR-526a-5p hsa-miR-526b-3p hsa-miR-526b-5p hsa-miR-539-5p hsa-miR-541-5p hsa-miR-548a-5p hsa-miR-548ab hsa-miR-548ac hsa-miR-548ad-5p
hsa-miR-548ae-3p hsa-miR-548ae-5p hsa-miR-548ah-3p hsa-miR-548aj-3p hsa-miR-548ak hsa-miR-548am-3p hsa-miR-548am-5p hsa-miR-548ap-5p hsa-miR-548aq-3p hsa-miR-548aq-5p hsa-miR-548ar-5p hsa-miR-548as-5p hsa-miR-548au-3p hsa-miR-548au-5p hsa-miR-548ay-5p hsa-miR-548az-5p hsa-miR-548b-5p hsa-miR-548bb-3p hsa-miR-548bb-5p hsa-miR-548c-5p hsa-miR-548d-3p hsa-miR-548d-5p hsa-miR-548h-3p hsa-miR-548h-5p hsa-miR-548i
hsa-miR-548j-3p hsa-miR-548j-5p hsa-miR-548n hsa-miR-548o-5p hsa-miR-548t-5p hsa-miR-548w hsa-miR-548x-3p hsa-miR-548y hsa-miR-548z hsa-miR-5571-5p hsa-miR-5583-3p hsa-miR-559 hsa-miR-5684 hsa-miR-5688 hsa-miR-5703 hsa-miR-574-5p hsa-miR-576-5p hsa-miR-5787 hsa-miR-581 hsa-miR-589-5p hsa-miR-592 hsa-miR-603 hsa-miR-605-5p hsa-miR-608 hsa-miR-6086
hsa-miR-6090 hsa-miR-6124 hsa-miR-6132 hsa-miR-615-3p hsa-miR-615-5p hsa-miR-618 hsa-miR-625-5p hsa-miR-629-3p hsa-miR-637 hsa-miR-649 hsa-miR-6499-3p hsa-miR-6501-3p hsa-miR-6509-5p hsa-miR-651-3p hsa-miR-6513-5p hsa-miR-6516-3p hsa-miR-652-3p hsa-miR-655-5p hsa-miR-656-3p hsa-miR-6719-3p hsa-miR-6722-3p hsa-miR-6722-5p hsa-miR-6730-3p hsa-miR-6731-5p hsa-miR-6732-5p
hsa-miR-6733-5p hsa-miR-6736-3p hsa-miR-6739-5p hsa-miR-6740-5p hsa-miR-6741-3p hsa-miR-6742-3p hsa-miR-6746-5p hsa-miR-675-5p hsa-miR-6752-5p hsa-miR-6753-5p hsa-miR-6756-3p hsa-miR-6760-5p hsa-miR-6763-5p hsa-miR-6770-5p hsa-miR-6771-5p hsa-miR-6774-3p hsa-miR-6777-5p hsa-miR-6779-5p hsa-miR-6780a-5p hsa-miR-6780b-5p hsa-miR-6783-3p hsa-miR-6783-5p hsa-miR-6784-3p hsa-miR-6785-5p hsa-miR-6787-3p
hsa-miR-6788-5p hsa-miR-6791-5p hsa-miR-6792-5p hsa-miR-6793-3p hsa-miR-6795-5p hsa-miR-6798-5p hsa-miR-6804-5p hsa-miR-6808-3p hsa-miR-6809-3p hsa-miR-6809-5p hsa-miR-6824-5p hsa-miR-6825-5p hsa-miR-6826-3p hsa-miR-6835-5p hsa-miR-6836-5p hsa-miR-6838-5p hsa-miR-6842-3p hsa-miR-6842-5p hsa-miR-6845-3p hsa-miR-6846-3p hsa-miR-6849-5p hsa-miR-6852-5p hsa-miR-6854-5p hsa-miR-6858-5p hsa-miR-6859-3p
hsa-miR-6862-3p hsa-miR-6865-3p hsa-miR-6867-3p hsa-miR-6868-5p hsa-miR-6873-5p hsa-miR-6875-3p hsa-miR-6878-5p hsa-miR-6883-5p hsa-miR-6885-5p hsa-miR-6887-5p hsa-miR-6889-5p hsa-miR-6890-3p hsa-miR-6894-5p hsa-miR-7-5p hsa-miR-708-5p hsa-miR-7109-5p hsa-miR-7110-5p hsa-miR-7113-3p hsa-miR-7150 hsa-miR-7152-3p hsa-miR-7153-5p hsa-miR-7154-3p hsa-miR-7155-5p hsa-miR-7159-5p hsa-miR-744-5p
hsa-miR-7515 hsa-miR-762 hsa-miR-764 hsa-miR-765 hsa-miR-766-3p hsa-miR-766-5p hsa-miR-767-5p hsa-miR-769-5p hsa-miR-7704 hsa-miR-7973 hsa-miR-8052 hsa-miR-8055 hsa-miR-8073 hsa-miR-8082 hsa-miR-8085 hsa-miR-8089 hsa-miR-8485 hsa-miR-873-5p hsa-miR-887-5p hsa-miR-92a-2-5p hsa-miR-92a-3p hsa-miR-92b-3p hsa-miR-93-5p hsa-miR-936 hsa-miR-939-3p
hsa-miR-939-5p hsa-miR-941 hsa-miR-96-5p hsa-miR-98-3p
